Organism: Mus musculus
Source: Gene Ontology annotations
Aspect: biological process
Evidence codes: IDA direct assay; IEA electronic annotation; IGI genetic interaction; IMP mutant phenotype; ISO sequence orthology; ISS sequence or structural similarity

Genes annotated directly (60):
- Nfatc3 (nuclear factor of activated T cells, cytoplasmic, calcineurin dependent 3): acts upstream of or within, IMP PMID:9768749
- Asxl1 (ASXL transcriptional regulator 1): acts upstream of or within, IMP PMID:19861679
- Fadd (Fas associated via death domain): involved in, IGI with Ripk3 PMID:21876153
- Six1 (sine oculis-related homeobox 1): acts upstream of or within, IGI with Six4 (results in development of thymus primordium) PMID:16530750; IMP (results in development of thymus primordium) PMID:16530750
- Tgfbr1 (transforming growth factor, beta receptor I): acts upstream of or within, IMP (results in development of thymus primordium) PMID:17078885
- Sco1 (SCO1 cytochrome c oxidase assembly protein): acts upstream of or within, IMP PMID:36301669
- Braf (B-Raf proto-oncogene, serine/threonine kinase): acts upstream of or within, IGI with Raf1 PMID:18952847
- Zmpste24 (zinc metallopeptidase, STE24): acts upstream of or within, IMP PMID:11923874
- Apc (APC, WNT signaling pathway regulator): acts upstream of or within, IMP (results in development of thymus) PMID:16025118; IMP (results in development of thymus) PMID:17002498
- Map2k1 (mitogen-activated protein kinase kinase 1): acts upstream of or within, IGI with Map2k2 PMID:18952847 | involved in, IEA
- Psen1 (presenilin 1): acts upstream of or within, IGI with Psen2 PMID:17698590; IMP PMID:17698590
- Fgf3 (fibroblast growth factor 3): acts upstream of or within, IMP PMID:17000704
- Pax1 (paired box 1): acts upstream of or within, IGI with Hoxa3 (results in development of thymus primordium) PMID:11476574
- Hes1 (hes family bHLH transcription factor 1): involved in, IMP PMID:20122914
- Ripk3 (receptor-interacting serine-threonine kinase 3): involved in, IGI with Fadd PMID:21876153
- Gata3 (GATA binding protein 3): acts upstream of or within, IMP PMID:17082577
- Six4 (sine oculis-related homeobox 4): acts upstream of or within, IGI with Six1 (results in development of thymus primordium) PMID:16530750
- Jarid2 (jumonji and AT-rich interaction domain containing 2): acts upstream of or within, IMP PMID:9376320
- Bcl2 (B cell leukemia/lymphoma 2): acts upstream of or within, IGI with Bcl2l11 (results in development of thymus) PMID:15818405; IMP (results in development of thymus) PMID:15818405; IMP (results in development of thymus) PMID:9241272
- Tyr (tyrosinase): acts upstream of or within, IMP PMID:10890980
- Foxi3 (forkhead box I3): involved in, IMP PMID:31412026
- Hand2 (heart and neural crest derivatives expressed 2): involved in, IMP PMID:19008477
- Mapk3 (mitogen-activated protein kinase 3): acts upstream of or within, IGI with Mapk1 PMID:18952847
- Rag1 (recombination activating 1): acts upstream of or within, IGI with Slc46a2 PMID:18684012
- Carmil2 (capping protein regulator and myosin 1 linker 2): acts upstream of or within, IMP PMID:23793062
- Ctnnb1 (catenin beta 1): acts upstream of or within, IMP (results in development of thymus) PMID:16025118
- Prdx2 (peroxiredoxin 2): acts upstream of or within, IMP (results in development of thymus) PMID:15259009
- Map2k2 (mitogen-activated protein kinase kinase 2): acts upstream of or within, IGI with Map2k1 PMID:18952847 | involved in, IEA
- Myb (Myb proto-oncogene, transcription factor): acts upstream of or within, IMP PMID:17927961
- Prkdc (protein kinase, DNA activated, catalytic polypeptide): involved in, ISO; IEA
- Atm (ataxia telangiectasia mutated): acts upstream of or within, IMP PMID:8843194
- Cited2 (Cbp/p300-interacting transactivator, with Glu/Asp-rich carboxy-terminal domain, 2): acts upstream of or within, IGI with Lmo4 (results in development of embryo) PMID:20549734; IMP (results in development of embryo) PMID:20549734
- Shh (sonic hedgehog signaling molecule): involved in, IMP PMID:19109233
- Adrm1 (adhesion regulating molecule 1 26S proteasome ubiquitin receptor): involved in, IMP PMID:21048919
- Tbx1 (T-box 1): acts upstream of or within, IMP (results in development of thymus) PMID:17916582 | involved in, IMP PMID:31412026; ISO; ISS PMID:9268629
- Ctc1 (CTS telomere maintenance complex component 1): acts upstream of or within, IMP PMID:22531781
- Ccnb2 (cyclin B2): acts upstream of or within, IMP PMID:9539739
- Lipa (lipase A, lysosomal acid type): acts upstream of or within, IMP PMID:19179613
- Foxe1 (forkhead box E1): involved in, IEA
- Slc46a2 (solute carrier family 46, member 2): acts upstream of or within, IGI with Rag1 PMID:18684012
- Crkl (Crk like proto-oncogene, adaptor protein): acts upstream of or within, IGI with Tbx1 (results in development of thymus) PMID:16399080
- Coa5 (cytochrome C oxidase assembly factor 5): acts upstream of or within, IMP PMID:36301669
- Hoxa3 (homeobox A3): acts upstream of or within, IGI with Pax1 (results in development of thymus primordium) PMID:11476574; IMP (results in development of thymus primordium) PMID:7635047; IGI with Hoxb3 (results in development of thymus) PMID:9520319; IGI with Hoxd3 (results in development of thymus) PMID:9520319
- Mapk1 (mitogen-activated protein kinase 1): acts upstream of or within, IGI with Mapk3 PMID:18952847
- Zbtb1 (zinc finger and BTB domain containing 1): involved in, IMP PMID:22201126
- Ephb3 (Eph receptor B3): involved in, IMP PMID:19598115
- Abl1 (Abl proto-oncogene 1, non-receptor tyrosine kinase): acts upstream of or within, IMP PMID:2065352
- Foxn1 (forkhead box N1): acts upstream of or within, IMP PMID:22072979 | involved in, ISO; IEA
- Cacnb4 (calcium channel, voltage-dependent, beta 4 subunit): acts upstream of or within, IMP (results in development of thymus) PMID:5037658
- Mad1l1 (MAD1 mitotic arrest deficient 1-like 1): acts upstream of or within, IDA PMID:11313860
- Bcl11b (B cell leukemia/lymphoma 11B): acts upstream of or within, IMP (results in development of thymus) PMID:12717433
- Raf1 (Raf1 proto-oncogene, serine/threonine kinase): acts upstream of or within, IGI with Braf PMID:18952847
- Psen2 (presenilin 2): acts upstream of or within, IGI with Psen1 PMID:17698590
- Fgf10 (fibroblast growth factor 10): involved in, IEA; ISO
- Pbx1 (pre B cell leukemia homeobox 1): acts upstream of or within, IMP PMID:15581866
- Mafb (MAF bZIP transcription factor B): acts upstream of or within, IMP (results in development of thymus primordium) PMID:19164599
- Lmo4 (LIM domain only 4): acts upstream of or within, IGI with Cited2 (results in development of embryo) PMID:20549734
- Ikzf1 (IKAROS family zinc finger 1): acts upstream of or within, IMP PMID:7923373
- Bcl2l11 (BCL2 like 11): acts upstream of or within, IGI with Bcl2 (results in development of thymus) PMID:15818405
- Srf (serum response factor): acts upstream of or within, IMP PMID:18952847

Further genes annotated to more specific terms (1):
Aire

GO term: thymus development
The process whose specific outcome is the progression of the thymus over time, from its formation to the mature structure. The thymus is a symmetric bi-lobed organ involved primarily in the differentiation of immature to mature T cells, with unique vascular, nervous, epithelial, and lymphoid cell components.
Identifier: GO:0048538
Parent terms: is a hematopoietic or lymphoid organ development; is a gland development
Child terms with annotated genes: thymus epithelium morphogenesis (2)
